# Red cell distribution width determination

Organism: Homo sapiens
Source: DisGeNET, all sources
Class: Laboratory Procedure

Score 0.1 to 0.3 (593):
ABL1, ABO, ADCY9, AP2B1, CRYBG1, ANK1, APOB, APOE, ATF3, ATOX1, ATP1B3, ATP2B4, ATR, BACH1, BCKDHA, BMPR2, BNIP3L, ZFP36L1, C1S, PTTG1IP, RUNX1, CBFB, CCNA2, CCND3, CCNE1,
CCNF, CD33, CD36, CDH1, CDH3, CDKN2A, CHD4, COL1A1, CPS1, CRAT, CSNK1G2, DCK, DNM2, TRDMT1, E2F2, TYMP, EEF1A1, ENO3, MECOM, EZH2, FBN2, FECH, FLT3, FUT3, G6PD,
GALNT2, GAS6, GCDH, GCKR, GMPR, GSTA2, GTF2I, GYPA, GYPB, H3-3B, HBM, HBB, HBD, HBE1, HBG2, HBZP1, HELLS, HFE, HK1, IGF1R, IL1RN, IL2RB, IL6R, FOXK2, INPP5B,
INSR, CD82, TNPO1, LIPA, FADS1, LPL, LYN, MXD1, SMAD7, RAB8A, AFDN, ALDH6A1, MPST, ABCC1, MTHFR, MUC4, MVK, MYBL2, MYO1A, MYO1D, MYO9B, NEK2, NEO1, NFRKB, NMT1,
NOTCH1, NRF1, PAK2, PEPD, PEX12, PGC, PIM1, PIK3R1, PLAUR, PLD1, PLEK, PMS2P1, PPARG, PTPA, PRIM1, PRKAG1, PRKCE, PSMB5, PTK2, PTPRH, RAC1, RAD9A, MOK, RALGDS, RAPSN,
RBL1, RHCE, RHD, RP1, RRM1, ATXN7, ITSN1, SHBG, SKI, SKP2, SLC4A1, SLC12A2, SLC22A4, SMARCA2, SPTA1, SPTB, SS18, DENND2B, STK10, STRN, TAC3, HNF1A, TF, TFR2, TFRC,
THRA, THRB, TK1, TPM1, TPP2, UBE2L3, UGCG, USF2, ZKSCAN1, ZNF217, BRD3, NCOA4, DPF3, NRIP1, AXIN1, GFI1B, PLA2G6, STX7, CUL4A, CUL3, BCAS1, AP3B1, PDLIM4, HSD17B6, ABCB11,
IRS2, PABPC4, IQGAP1, KSR1, SQSTM1, SGPL1, ZPR1, BTRC, P4HA2, KALRN, HIP1R, PKD2L1, PIGQ, CBFA2T2, PDCD5, ZNHIT3, LIPG, FADS2, CDYL, THEMIS2, PGS1, PSMF1, ZNF516, LPIN2, KIAA0040,
LRRC14, CEP57, GARRE1, KMT2B, TBC1D5, PIEZO1, SERTAD2, ZBTB24, CEP170, ZC3H11A, FIG4, G3BP2, RABGAP1L, RNF10, OXSR1, SLC23A2, SCO2, CHAF1A, AP1M2, ABCC5, ABCB6, TSPAN32, TRIM10, ARPC2, LPCAT3,
RCL1, LRRC23, ABCA7, COG5, KAT5, ARPC1A, PAIP1, IGF2BP2, FARS2, SLC12A7, HBS1L, SRSF10, ENTR1, FAM114A2, ME3, MORF4L1, KDELR2, SPACA9, CIT, AP4S1, CHEK2, GALNT6, TP53TG1, TMC6, COPZ1,
ANKRD26, R3HDM2, ANKRD6, NT5C2, MAST1, SV2C, MAST3, SWAP70, AVL9, RCOR1, CYFIP1, ATP11B, ACSBG1, ZC3H4, SYNE2, PLCL2, VPS13A, TBC1D12, PDS5A, ATP11A, ZC3H7B, CLUH, EHBP1, DNAJC13, KHNYN,
SUN1, SMG5, SIK3, ZFPM2, SLC7A8, GPR161, ABCA6, BRD4, SMUG1, PATZ1, CD2AP, MKRN2, BACE1, PPP1R15A, OSBP2, RPL36, TRIM58, PNKD, KANK2, LSM14A, CCDC69, NAT9, OR2M4, ERAL1, OR7E47P,
DAPP1, EIF2AK1, PDE7B, ARFIP1, BBS9, SLC27A6, BZW2, PARVB, HOOK2, PDZRN4, SCAPER, HP1BP3, TXNDC11, MLXIPL, METTL25B, ANGPTL4, ASB3, TUBD1, SHISA5, NT5C3A, BET1L, KLF3, SLC25A37, ARL17A, FZR1,
TAOK3, RWDD1, PRKAG2, POLK, ZC3HC1, CYRIB, TRIM33, KLF13, CDK12, BCL11A, ZFYVE1, A4GALT, ANLN, SMOX, ARL15, ZNF853, NUTM2F, KLHL24, AHI1, GATAD2A, BCAS3, ST7L, BLTP3A, NSD3, THG1L,
RMND1, HEATR3, USP47, WIPI1, RBM23, PRMT6, INTS10, RESF1, SLC47A1, ASXL2, ACOXL, PPP6R3, TMEM63B, DNAJA4, SLC30A10, SOX6, BMP2K, ZCCHC8, CARMIL1, TRMT1, ZNF407, NPLOC4, FRMD4A, LUC7L, CEP72,
FAM222B, DHX32, GNG12, YLPM1, BCCIP, SPHK2, OTOR, PRTFDC1, RSRP1, LYRM4, RTN4, LYRM2, AS3MT, PLEKHG5, REXO1, PPM1H, LRRC47, PLEKHG1, AHRR, GPR158, NUFIP2, WDFY1, DIP2B, EP400, ARHGAP23,
HCN3, FBRSL1, EPG5, MARK4, HAMP, EEFSEC, SLC22A23, RNF123, PCIF1, CDH23, SMOC1, TMBIM1, VSIR, SLC39A8, FN3K, ADGRL4, SUSD1, FNDC3B, WNK1, PYCR3, BRD9, CENPBD2P, FTO, CENPO, CERS4,
ZDHHC14, TBL1XR1, CLMP, C10orf88, BBOF1, WDCP, CPEB4, GKAP1, PNPLA3, SKIC8, SLC35G2, ILKAP, CLPTM1L, ITFG1, FAM117A, DOCK8, ZNF611, TRAPPC9, L3MBTL2, ESYT3, FAM234A, NCALD, ANKRD27, ZNRF3, RNASEH2C,
GTF2IRD2, YIPF4, WDR83, KDM2B, SPSB2, UNC119B, BUD13, RSPO3, PARP10, MFSD2A, TIGD5, FBXL20, TOX2, FRMD5, NKD2, SLC22A16, HELZ2, GAL3ST3, AQP10, PAPLN, EXOC3L2, MCU, TMEM259, RCCD1, MIDEAS,
WDR20, MTDH, LMBRD2, C1orf105, MOB1B, ZFAND4, H2AZ2, CDCA5, SLC25A26, FCHO2, RMI2, TM4SF18, SLC16A10, SPACA3, C19orf47, EMID1, TMEM171, NOL4L, MROH8, SIRPA, ARHGAP42, RFLNA, CFAP251, PPP1R36, ARMH4,
SLC22A31, ARK2N, CNIH3, NOL4L-DT, GAREM2, ERFE, CMC1, CDCA2, SDAD1P1, TTLL11, ZFPM1, HFM1, TTLL9, TMPRSS6, UBXN2A, ZNF800, STKLD1, VSTM4, MARCHF8, CCDC162P, AK9, DAGLB, IL27, CERS6, EHBP1L1,
ZMIZ1-AS1, HEXD, KANSL1, SEC14L4, FAM86B3P, NSMCE2, LIN9, TRIM59, SLC6A19, MIR3667HG, BMP8A, TEX9, HSD11B1L, MIGA1, C3orf62, MAST4, PSMA3-AS1, SMIM1, DIPK1A, MFSD2B, C9orf153, LINC02381, LINC01122, VLDLR-AS1, ALG11,
EIF2AK4, SUZ12P1, SLC2A1-DT, UQCC5, RP9P, MIR4435-2HG, MIR3936HG, CPSF4L, SLC12A2-DT, GAS6-AS1, LITATS1, PPIEL, CCDC192, DPY19L1P1, MKRN2OS, INHCAP, TPT1-AS1, LINC00582, CEP164P1, CSPG4P13, TSNAX-DISC1, ZBED6, PRMT5-AS1, ARL17B, L3MBTL2-AS1,
TSPOAP1-AS1, LINC02615, STIMATE-MUSTN1, BORCS7-ASMT, RNA5SP244, ANTXRLP1, VPS33B-DT, SPRY4-AS1, LINC01471, LINC01476, C5orf67, LINC01149, PABPC4-AS1, PIK3IP1-DT, LINC01169, DDN-AS1, EPS15-AS1, NTRAS

UMLS: C0427460
